# leukocyte adhesion to vascular endothelial cell

Organism: Homo sapiens
Source: Gene Ontology annotations
Aspect: biological process
Evidence codes: IDA direct assay; IMP mutant phenotype

The attachment of a leukocyte to vascular endothelial cell via adhesion molecules.

Genes annotated directly (5):
- GPR35 (G protein-coupled receptor 35): involved in, IDA PMID:19473985
- ICAM1 (intercellular adhesion molecule 1): involved in, IDA PMID:1980124
- ITGAM (integrin subunit alpha M): involved in, IDA PMID:1980124
- ITGB2 (integrin subunit beta 2): involved in, IDA PMID:1980124
- LRG1 (leucine rich alpha-2-glycoprotein 1): acts upstream of, IMP (occurs in skin epidermis) PMID:32887674

Further genes annotated to more specific terms (20):
VCAM1, MADCAM1, JAM2, SELL, TNF, CX3CR1, LEP, SLC39A8, ADD2, SELPLG, GCNT1, SELP, ROCK1, GOLPH3, ITGB1, ITGB7, SPN, PODXL2, SELE, ITGA4

Identifier: GO:0061756
Parent terms: is a leukocyte cell-cell adhesion
Child terms with annotated genes: leukocyte tethering or rolling (19); leukocyte adhesion to arterial endothelial cell (1)
